Organism: Homo sapiens
Source: ChEA3 tissue library, colon
Content: genes co-expressed with the factor in samples of this tissue

Co-expressed genes (300):
FNDC3B, EVC, ARB2A, STAM2, PKN2, NFIA, ZNF606, TMED5, ZNF507, ZNF71, HECTD2, MANSC1, MARCHF3, DPP8, EMCN, TMEM217, APP, RSBN1L, DOP1A, TPP1, BBS1, DCAF6, AFF1, ATXN1, ZFP64,
PIAS1, RP11-255H23.2, RP11-244H3.4, NHSL1, PJA2, OXNAD1, CD200, ST6GALNAC3, BMX, RP11-20I23.3, RNPC3, CUX1, PIGR, FAXDC2, LONRF3, DEPTOR, RP11-77K12.1, DNAJC15, TAOK3, NDUFA7, RNF146, AC011513.3, GPR34, CAAP1, ZNF226,
RP11-849H4.2, CLEC1A, OST4, FAM162B, GNG12, FAM174B, ZNRF2, GOLGA7, ARHGEF15, SEMA3F, CCDC7, PCTP, SYNJ2BP-COX16, PML, GPIHBP1, GALT, ABCC11, POMK, ARMCX4, COG1, AC104532.2, PLPBP, RAB2A, PDLIM1, MCEE,
PKHD1L1, SORBS2, SLC29A3, SPART, TCF4, UBE2L5, TMLHE, NPHP3-ACAD11, PDE7B, ZNF346, RAMP2, TMSB4XP4, ANKAR, TENT2, NDUFC2-KCTD14, ELF2, STX7, CCL15-CCL14, SQOR, TAPBP, C1orf210, OGDH, F8A3, LXN, MFSD8,
TBCK, ARID4B, ZNF577, CARINH, STAU2, DR1, GANC, PRR15L, UBR3, OLFML3, ETFRF1, FGD4, DIP2C-AS1, POU2F1, FARS2, TRIP4, RETREG3, TPST2, C14orf119, TCF12, ECD, PLPP6, ISCA1, CEACAM1, SMAP1,
ATP7A, IL3RA, C9orf152, SAR1B, TMEM230, RP11-561C5.4, YIPF5, PREX2, ATAT1, GPC6, TAMM41, MAGEH1, COMMD7, PRXL2B, RP11-404P21.8, BOLA3, CCDC159, SIDT1, RP11-371E8.4, SPIDR, SNURF, CARD16, EMC4, NMT2, LRRC24,
AC004980.7, BFAR, RPS27L, CXCL14, ZNF706, RPH3AL, SH3BGRL3, CHMP6, AUP1, FOLR2, ADGRF3, PDSS2, ANKMY1, RP5-874C20.8, C19orf53, NUDT16L2P, GTF2E1, TBC1D31, POU4F2, PIN1, PTPDC1, CASZ1, BTD, CCNT2, DTNBP1,
FSAF1, PRSS3, ITGB3, ALDH6A1, SLC35A4, SLC25A53, TCN2, GAL3ST2, TCHP, RP11-80H5.5, PEDS1, AC241585.1, GRHL2, FKBP2, METTL14, TTC33, SEMA3D, SGMS1, SMAD1, BCAP29, BTBD3, HACE1, CALCRL, DPY19L2P3, ATOH1,
ATP5PF, RP4-613B23.5, ARAP3, GPR160, ZNF254, PEX14, SLC35F6, PCDHGB7, RP11-302M6.4, B3GNT6, DDX20, PLSCR4, ZFR, TIPE1, CDKAL1, PHC3, SGK3, SLC35E2A, DCAKD, TSLIG1, FABP5, MAP1LC3A, ABHD13, TMBIM4, PDLIM3,
ZNF682, PARP3, ARHGAP24, GSS, SLC38A6, ATF1, RNF5, JAK2, POLR2I, OTUB1, MPV17, ZNF654, ASCC1, CPNE8, ALDH2, CREBRF, B3GNT8, SPA17, LAMTOR1, CTC-487M23.8, SUCLG1, ZNF691, DND1P1, ZNF576, TM6SF1,
AL358852.1, LINS1, PHF11, RP11-26J3.4, RP1-169K13.3, HOXA3, ABHD14B, CAMTA1, DCUN1D1, BLOC1S4, SFXN5, CDK2AP2, SDCCAG8, TMEM98, PROX1, PIBF1, H2BC7, GALNT8, MKRN2OS, MERTK, NOL7, CYP39A1, NR2C1, RP11-196G11.1, NAA16,
ACADM, ATP23, NID1, ZNHIT6, PIP4K2C, C19orf67, LAMA4, IGF1, STX5, RNF14, SPRYD4, ATP6AP1, RHOJ, KXD1, CHRM3, COPS5, GOSR2, NDUFA3, CASP12, DNM3, INTS4, ANG, TMEM143, FAM222B, DAD1

Transcription factor: NFIB (nuclear factor I B)
